# Proximal spinal muscular atrophy type 1 ORPHA:83330

Organism: Homo sapiens
Source: Enrichr library Orphanet Augmented 2021
Set type: genes associated with a disease
Resource: http://www.orphadata.org/

Genes (103):
AGAP4, AGAP6, ALG13, ANKRD49, ARL17B, BCLAF1, BMS1P4, BTAF1, CBLL1, CCDC59, CEP135, CEP95, CHORDC1, COIL, CWC22, DBF4, DCLRE1C, DDX46, DDX55, DNAJC2, EDRF1, EIF2A, EXOSC9, FAM133B, FAM76B,
FNBP4, FRG1, FSAF1, GLMN, GPHRB, GTF2H2, GTF2H2C, HAUS3, HNRNPC, HNRNPDL, HNRNPH1, ING3, IQCB1, LSM8, LTV1, MTF2, MTPAP, NAA16, NAIP, NBPF11, NBPF12, NDUFAF7, NOL11, NOL8, NOP58,
NSUN6, NUP107, NVL, PNN, POC5, POLG2, PPWD1, PRP4K, PRPF3, PRPF38A, PRPF38B, PRPF39, PRPF40A, PTPN2, RBM25, RBM26, RBM39, RBMX, RIOK1, RNF138, RSL1D1, RSRC2, SMC5, SMG1P2, SMN1,
SMN2, SNRPA1, SREK1, SRSF10, SRSF7, TCERG1, TENT2, TGS1, THOC1, THOC2, TRA2A, TRA2B, TRMT13, U2SURP, USPL1, UTP6, VRK1, WDR75, ZBTB24, ZCCHC8, ZNF107, ZNF195, ZNF207, ZNF92, ZNG1A,
ZNG1B, ZNG1C, ZNG1E
